Organism: Homo sapiens
Source: Enrichr library Jensen DISEASES
Set type: genes associated with a disease
Resource: http://diseases.jensenlab.org/

Genes (39):
AVP, RPL4, LGI1, POMC, CCK, HTR4, SPSB4, CYTH4, RTP1, CHL1, PDYN, HTR6, BCHE, ZMYM2, DPH6, CNR1, EP300, HTR7, SULT2A1, EIF4G2, AP5B1, TNFSF12, ZNF25, ARC, PSEN1,
S100B, BDNF, LYPLA1, HTR1A, CHAT, FOS, OXT, HTR1F, HMGN1, CREB1, RNMT, PREP, ACHE, HTR3A

Gene set: Amnestic disorder
